Organism: Rattus norvegicus
Source: Gene Ontology annotations
Aspect: biological process
Evidence codes: IEA electronic annotation; ISO sequence orthology

Genes annotated directly (2):
- Akap13 (A-kinase anchoring protein 13): acts upstream of or within, ISO
- Nr3c1 (nuclear receptor subfamily 3, group C, member 1): involved in, IEA

Further genes annotated to more specific terms (14):
- Bdnf (brain-derived neurotrophic factor)
- Lmo1 (LIM domain only 1)
- Clock (clock circadian regulator)
- Per1 (period circadian regulator 1)
- Ncoa2 (nuclear receptor coactivator 2)
- Crebrf (CREB3 regulatory factor)
- Ppp5c (protein phosphatase 5, catalytic subunit)
- Psmc3ip (PSMC3 interacting protein)
- Cry2 (cryptochrome circadian regulator 2)
- Lmo3 (LIM domain only 3)
- Phb1 (prohibitin 1)
- Ntrk2 (neurotrophic receptor tyrosine kinase 2)
- Bmal1 (basic helix-loop-helix ARNT like 1)
- Cry1 (cryptochrome circadian regulator 1)

GO term: regulation of nuclear receptor-mediated glucocorticoid signaling pathway
Any process that modulates the frequency, rate or extent of nuclear receptor-mediated glucocorticoid signaling pathway.
Identifier: GO:2000322
Synonyms: regulation of glucocorticoid receptor signaling pathway; regulation of glucocorticoid receptor signalling pathway
Parent terms: is a regulation of intracellular steroid hormone receptor signaling pathway
Regulates: regulates nuclear receptor-mediated glucocorticoid signaling pathway
Child terms with annotated genes: negative regulation of nuclear receptor-mediated glucocorticoid signaling pathway (8); positive regulation of nuclear receptor-mediated glucocorticoid signaling pathway (8)
